SET
Homo sapiens, miEAA, NPInter mature

microRNAs (109):
- hsa-miR-519e-3p
- hsa-miR-1193
- hsa-miR-205-3p
- hsa-miR-548c-3p
- hsa-miR-3133
- hsa-miR-125a-3p
- hsa-miR-29c-3p
- hsa-miR-3128
- hsa-miR-518a-3p
- hsa-miR-4325
- hsa-miR-885-3p
- hsa-miR-519d-3p
- hsa-miR-655-3p
- hsa-miR-1260b
- hsa-miR-301a-3p
- hsa-miR-412-3p
- hsa-miR-1202
- hsa-miR-4269
- hsa-miR-668-3p
- hsa-miR-1248
- hsa-miR-597-5p
- hsa-miR-302d-3p
- hsa-miR-4311
- hsa-miR-302b-3p
- hsa-miR-376b-3p
- hsa-miR-500a-3p
- hsa-miR-942-5p
- hsa-miR-432-3p
- hsa-miR-589-3p
- hsa-miR-106b-3p
- hsa-miR-301b-3p
- hsa-miR-20a-3p
- hsa-miR-567
- hsa-miR-607
- hsa-miR-622
- hsa-miR-1178-3p
- hsa-miR-148b-3p
- hsa-miR-577
- hsa-miR-769-3p
- hsa-miR-605-5p
- hsa-miR-548u
- hsa-miR-505-3p
- hsa-miR-561-3p
- hsa-miR-185-3p
- hsa-miR-630
- hsa-miR-3174
- hsa-miR-21-3p
- hsa-miR-33b-3p
- hsa-miR-3188
- hsa-miR-454-3p
- hsa-miR-29a-3p
- hsa-miR-20b-3p
- hsa-miR-3148
- hsa-miR-573
- hsa-miR-544b
- hsa-miR-493-5p
- hsa-miR-181a-3p
- hsa-miR-493-3p
- hsa-miR-3666
- hsa-miR-1278
- hsa-miR-515-3p
- hsa-miR-588
- hsa-miR-130b-3p
- hsa-miR-526b-3p
- hsa-miR-23a-3p
- hsa-miR-300
- hsa-miR-141-3p
- hsa-miR-1265
- hsa-miR-527
- hsa-miR-3166
- hsa-miR-17-3p
- hsa-miR-1270
- hsa-miR-152-3p
- hsa-miR-452-3p
- hsa-miR-662
- hsa-miR-620
- hsa-miR-890
- hsa-miR-4268
- hsa-miR-29b-2-5p
- hsa-miR-34c-5p
- hsa-miR-100-5p
- hsa-miR-935
- hsa-miR-4319
- hsa-miR-548b-3p
- hsa-miR-125b-1-3p
- hsa-miR-376a-3p
- hsa-miR-551b-3p
- hsa-miR-4279
- hsa-miR-576-3p
- hsa-miR-767-3p
- hsa-miR-4295
- hsa-miR-378a-5p
- hsa-miR-877-3p
- hsa-miR-148a-3p
- hsa-miR-2114-3p
- hsa-miR-93-3p
- hsa-miR-381-3p
- hsa-miR-1912-3p
- hsa-miR-496
- hsa-miR-891b
- hsa-miR-130a-3p
- hsa-miR-106a-3p
- hsa-miR-29a-5p
- hsa-miR-224-5p
- hsa-miR-656-3p
- hsa-miR-10b-3p
- hsa-miR-23b-3p
- hsa-miR-670-5p
- hsa-miR-103b
